Organism: Danio rerio
Source: Gene Ontology annotations
Aspect: biological process
Evidence codes: IEA electronic annotation

Genes annotated directly (2):
- aifm1 (apoptosis inducing factor mitochondria associated 1): involved in, IEA
- atm (ATM serine/threonine kinase): involved in, IEA

Further genes annotated to more specific terms (62):
si:dkey-10b15.8, jmy, tp53, sirt2, htra2-10, abl1, rilpl1, casp9, tgm2l, si:ch211-158d24.4, tfpt, tgm5l, nck1b, htra1b, fadd, htra1a, casp20, hdr, aifm2, bcl2b, bida, fbxw7, scrib, tradd, bnip3,
bcl10, tnfb, nck1a, si:dkey-29h14.10, bcl2l16, kctd13, si:ch211-218c6.8, htra2-7, si:rp71-1c10.7, bada, diablob, si:dkey-84o3.7, map3k10, dapk2a, caspb, casp22, plekhn1, caspa, gramd4a, gramd4b, phlda2, tnfrsfa, si:dkey-33c12.12, fas, gsk3ba,
stk3, bnip4, htra2-15, badb, casp10, htra4, gsk3bb, phlda3, lats2, melk, rela, oma1

GO term: positive regulation of programmed cell death
Any process that activates or increases the frequency, rate or extent of programmed cell death, cell death resulting from activation of endogenous cellular processes.
Identifier: GO:0043068
Synonyms: up regulation of programmed cell death; up-regulation of programmed cell death; upregulation of programmed cell death
Parent terms: is a regulation of programmed cell death; is a positive regulation of cellular process
Regulates: positively regulates programmed cell death
Child terms with annotated genes: positive regulation of apoptotic process (62)
